Compound: MRS1191
Species: Homo sapiens
Database: DGIdb

Targets (4):
- ADORA1 (adenosine A1 receptor): inhibitor; GuideToPharmacology
- ADORA2A (adenosine A2a receptor): inhibitor; GuideToPharmacology
- ADORA3 (adenosine A3 receptor): inhibitor; GuideToPharmacology
- ADORA2B (adenosine A2b receptor): inhibitor; GuideToPharmacology
